Organism: Homo sapiens
Source: Enrichr library BioPlex 2017
Set type: proteins that physically interact with the named protein or belong to its complex
Resource: http://bioplex.hms.harvard.edu/

Genes (13):
ATP5PB, DKK3, GPR21, ATP5F1B, ZFYVE27, SLC27A3, LPAR1, FPR2, ATP5F1D, C3AR1, TACR1, HTR2C, VIPR1

Gene list: ATP8
